DG(22:2(13Z,16Z)/18:3(9Z,12Z,15Z)/0:0)
Homo sapiens, Harmonizome dataset HMDB Metabolites of Enzymes

Link: http://www.hmdb.ca/metabolites/HMDB07656
Set type: metabolite
Association: protein-metabolite associations by manual literature curation
Measurement: association by literature curation

Genes (120):
AGK AKAP13 ARAF ARHGAP29 ARHGAP45 ARHGEF2 ARHGEF28 AWAT1 AWAT2 BRAF CDC42BPA CDC42BPB CDC42BPG CDIPT CDS1 CDS2 CEL CHN1 CHN2 CHPT1 CIT DAGLA DAGLB DEF8 DGAT1
DGAT2 DGAT2L6 DGKA DGKB DGKD DGKE DGKG DGKH DGKI DGKK DGKQ DGKZ GAL3ST1 GMIP KSR1 KSR2 LIPC LIPE LIPF LIPG LPL MOGAT1 MOGAT2 MOGAT3 MYO9A
MYO9B PCYT1A PDZD8 PGS1 PITPNM1 PLCB1 PLCB2 PLCB3 PLCB4 PLCD1 PLCD3 PLCD4 PLCE1 PLCG1 PLCG2 PLCH1 PLCH2 PLCZ1 PLEKHM1 PLEKHM1P1 PLEKHM3 PLPP1 PLPP2 PLPP3 PNLIP
PNLIPRP1 PNLIPRP2 PNLIPRP3 PNPLA2 PNPLA3 PNPLA4 PRKCA PRKCB PRKCD PRKCE PRKCG PRKCH PRKCI PRKCQ PRKCZ PRKD1 PRKD2 PRKD3 RACGAP1 RAF1 RAPGEF2 RASGRP1 RASGRP2 RASGRP3 RASGRP4
RASSF1 RASSF5 ROCK1 ROCK2 SGMS1 SGMS2 SNTG1 STAC STAC2 STAC3 TNS2 TRPC3 TRPC6 TRPC7 UNC13A UNC13B UNC13C VAV1 VAV2 VAV3
